Organism: Mus musculus
Source: Gene Ontology annotations
Aspect: cellular component
Evidence codes: IEA electronic annotation; ISO sequence orthology; ISS sequence or structural similarity

Genes annotated directly (5):
- Nefm (neurofilament, medium polypeptide): located in, ISO
- Clu (clusterin): located in, ISS; IEA; ISO
- Mapt (microtubule-associated protein tau): located in, ISO
- Picalm (phosphatidylinositol binding clathrin assembly protein): located in, ISS; ISO
- Nefh (neurofilament, heavy polypeptide): located in, IEA; ISO

GO term: neurofibrillary tangle
Intracellular mass of paired, helically wound protein filaments (also called PHF) lying in the cytoplasm of neuronal cell bodies and neuritic cell processes. Neurofibrillary tangles contain an abnormally phosphorylated form of a microtubule-associated protein, tau. The shape of these inclusions may resemble a flame or a star.
Identifier: GO:0097418
Parent terms: is a inclusion body
